# zinc ion sensor activity

Organism: Drosophila melanogaster
Source: Gene Ontology annotations
Aspect: molecular function
Evidence codes: IDA direct assay

Binding to and responding, e.g. by conformational change, to changes in the cellular level of zinc.

Genes annotated directly (1):
- pHCl-2 (pH-sensitive chloride channel 2): enables, IDA PMID:32269334

Identifier: GO:0106219
Parent terms: is a metal ion sensor activity
